abnormal salivary gland physiology
Mus musculus (genes given as human orthologs), Harmonizome dataset MPO Gene-Phenotype Associations

any functional anomaly of any of the glands in the mouth that secrete saliva (Mammalian Phenotype Ontology, MP_0005310)

Link: http://www.informatics.jax.org/searches/Phat.cgi?id=MP:0005310
Set type: phenotype
Association: gene-phenotype associations from phenotyping studies of knockout mice
Measurement: association by various assays depending on phenotype

Genes (38):
AIRE, AQP5, BBS2, BBS4, CCR7, CHRM3, CHRM5, CLCN2, CTLA4, CTSB, CTSS, CTSV, E2F1, FAS, FCGR2B, FOXO3, GRK5, ID3, IL12RB2, IL4, MARK2, MTUS1, NKX3-1, OPRK1, POLB,
PRKDC, PTPN6, PTS, RELB, SLC12A2, SLC5A8, SLC9A1, SOCS1, TFCP2L1, TGFB1, TRAF3IP2, TRPC1, XCL1
